# fetal akinesia deformation sequence syndrome 3

Organism: Homo sapiens
Source: Rat Genome Database disease ontology annotations
Evidence codes: IAGP association of genotype and phenotype

A fetal akinesia deformation sequence that has material basis in homozygous or compound heterozygous mutation in the DOK7 gene on chromosome 4p16.3.

Genes annotated directly (2):
- DOK7 (docking protein 7): IAGP from ClinVar; IAGP from OMIM; IAGP from ClinVar PMID:16794080; 8 more
- DOCK7 (dedicator of cytokinesis 7): IAGP from ClinVar PMID:25741868

Identifier: DOID:0111376
Synonyms: FADS3; fetal akinesia deformation sequence 3
Parent terms: is a autosomal recessive disease; is a fetal akinesia deformation sequence syndrome
